Disease: Acute Myeloid Leukemia with Myelodysplasia-Related Changes
Species: Homo sapiens
Database: DisGeNET, all sources
UMLS: C2825139
Class: Neoplastic Process

Score below 0.1, mostly text-mined (23):
CPOX, EBP, TBX22, TP53, FLT3, RUNX1, CD33, CD34, ASXL1, ALOX12, CD14, DIO3, EPO, MECOM, IDH1, IDH2, KMT2A, MYC, NUP98, U2AF1, DLK1, NSD1, MIR223
